Infantile multisystem neurologic-endocrine-pancreatic disease
Homo sapiens, Orphanet rare diseases and associated genes

A rare multisystemic syndrome characterized by global developmental delay, postnatal microcephaly, intellectual disability, ataxia, sensorineural hearing loss, and exocrine pancreatic insufficiency. More variable manifestations include hypotonia, growth retardation, peripheral demyelinating neuropathy, dysmorphic facial features, and additional endocrine abnormalities. Brain imaging may show progressive cerebellar atrophy in some patients.

Identifier: ORPHA:456312
Parent terms: is a Multiple congenital anomalies/dysmorphic syndrome-intellectual disability; is a Rare syndromic genetic deafness; is a Rare pancreatic disease; is a Autosomal recessive hereditary demyelinating motor and sensory neuropathy; is a Genetic multiple congenital anomalies/dysmorphic syndrome-intellectual disability; is a Syndromic hypothyroidism; is a Genetic pancreatic disease

Associated genes (1):
- PTRH2 (peptidyl-tRNA hydrolase 2): disease-causing germline mutation(s), PMID:25574476
